Organism: Caenorhabditis elegans
Source: Alliance of Genome Resources disease annotations
Evidence codes: IEA electronic annotation

Associated genes (2):
- nhx-2 (Na(+)/H(+) exchanger protein 2): implicated via orthology, IEA based on SLC9A1 (Hsa)
- nhx-6 (Sodium/hydrogen exchanger): implicated via orthology, IEA based on SLC9A1 (Hsa)

Disease: autosomal recessive spinocerebellar ataxia 19
An autosomal recessive cerebellar ataxia that is characterized by postnatal onset of severe progressive sensorineural hearing loss and progressive cerebellar ataxia and that has material basis in homozygous mutation in the SLC9A1 gene on chromosome 1p36.
Identifier: DOID:0080065
Synonyms: Lichtenstein-Knorr syndrome; LIKNS; SCAR19
Parent terms: is a autosomal recessive cerebellar ataxia; is a sensorineural hearing loss; is a primary cerebellar degeneration
